rRNA import into mitochondrion
Homo sapiens, miEAA, miRPathDB GO Biological process mature

microRNAs (1):
hsa-miR-155-5p
